Disease: Dent disease 1
Species: Caenorhabditis elegans
Database: Alliance of Genome Resources disease annotations
Description: A Dent disease that is characterized by manifestations of complex proximal tubule dysfunction with low-molecular-weight proteinuria, hypercalciuria, nephrolithiasis, nephrocalcinosis, and progressive renal failure and that has material basis in mutation in the CLCN5 gene on chromosome Xp11. Extra-renal involvement is absent.
Identifier: DOID:0081453
Synonyms: DENT1; DENT DISEASE TYPE 1; Hypercalciuric Urolithiasis, X-Linked; Nephrolithiasis 2; Nephrolithiasis, hypercalciuria, x-linked; Nephrolithiasis, Hypercalciuric, X-Linked
Parent terms: is a Dent disease
Evidence codes: IEA electronic annotation

Associated genes (1):
- clh-5 (Chloride channel protein): implicated via orthology, IEA based on CLCN5 (Hsa)
